spermidine transport
Mus musculus, Gene Ontology annotations

The directed movement of spermidine, N-(3-aminopropyl)-1,4-diaminobutane, a polyamine formed by the transfer of a propylamine group from decarboxylated S-adenosylmethionine to putrescine, into, out of or within a cell, or between cells, by means of some agent such as a transporter or pore.

Identifier: GO:0015848
Parent terms: is a polyamine transport
Child terms with annotated genes: spermidine transmembrane transport (5)
Aspect: biological process
Evidence codes: IDA direct assay; IEA electronic annotation; IMP mutant phenotype; ISO sequence orthology; ISS sequence or structural similarity

Genes annotated directly (4):
- Slc22a1 (solute carrier family 22 (organic cation transporter), member 1): involved in, IDA PMID:23458604
- Slc22a3 (solute carrier family 22 (organic cation transporter), member 3): involved in, ISS; ISO; IEA
- Slc18b1 (solute carrier family 18, subfamily B, member 1): involved in, IMP PMID:28082679; ISS
- Pou2f2 (POU domain, class 2, transcription factor 2): involved in, IDA PMID:23458604

Further genes annotated to more specific terms (2):
- Slc22a16 (solute carrier family 22 (organic cation transporter), member 16)
- Slc45a4 (solute carrier family 45, member 4)
